Organism: Homo sapiens
Source: Harmonizome dataset GO Biological Process Annotations 2015
Set type: biological process

Genes (10):
ELAVL1 HNRNPC TIRAP YBX3 MAPK14 ZFP36 MYD88 MAPKAPK2 TARDBP HNRNPA0

Set: 3'-utr-mediated mrna stabilization
An mRNA stabilization process in which one or more RNA-binding proteins associate with the 3'-untranslated region (UTR) of an mRNA. (Gene Ontology, GO_0070935)
Link: http://amigo.geneontology.org/amigo/term/GO:0070935
